# NELFB (negative elongation factor complex member B)

Organism: Homo sapiens
Source: TFLink, small- and large-scale evidence

Targets (1):
- TFF1 (trefoil factor 1)
